Disease: combined pituitary hormone deficiency
Species: Danio rerio
Database: Alliance of Genome Resources disease annotations
Description: A hypopituitarism characterized by deficiency in growth hormone and at least one other pituitary hormone.
Identifier: DOID:9410
Synonyms: panhypopituitarism; Simmond's disease; Simmonds' disease
Parent terms: is a hypopituitarism
Child terms with annotated genes: combined or isolated pituitary growth hormone deficiency 7 (1); combined pituitary hormone deficiency 4 (1); combined or isolated pituitary hormone deficiency 8 (1); combined or isolated pituitary hormone deficiency 1 (1); combined pituitary hormone deficiency 2 (1); combined pituitary hormone deficiency 3 (1); combined pituitary hormone deficiency 6 (1); X-linked panhypopituitarism (3)
Evidence codes: TAS traceable author statement

Associated genes (1):
- lhx4 (LIM homeobox 4): implicated, TAS (tlv12) PMID:39000439

Further genes annotated to more specific terms (9):
- sox1b (SRY-box transcription factor 1b)
- pou1f1 (POU class 1 homeobox 1)
- sox3 (SRY-box transcription factor 3)
- otx2b (orthodenticle homeobox 2b)
- rnpc3 (RNA-binding region (RNP1, RRM) containing 3)
- robo1 (roundabout, axon guidance receptor, homolog 1 (Drosophila))
- lhx3 (LIM homeobox 3)
- sox1a (SRY-box transcription factor 1a)
- prop1 (PROP paired-like homeobox 1)
